Organism: Homo sapiens
Source: MSigDB 2026.2.Hs, Human Phenotype Ontology

Members (11):
EIF5A, FBXO22, GNB2, HSD17B4, MDFIC, NEXN, NPC1, NPC2, PTH1R, RHD, THOC2

Gene list: HP_FETAL_ASCITES
Fetal ascites. Accumulation of fluid in the peritoneal cavity during the fetal period. [https://orcid.org/0000-0002-0736-9199]
Exact source: HP:0001791
